Organism: Bos taurus
Source: Gene Ontology annotations
Aspect: biological process
Evidence codes: IEA electronic annotation

Genes annotated directly (1):
- POU3F3 (POU class 3 homeobox 3): involved in, IEA

GO term: metanephric DCT cell differentiation
The process in which relatively unspecialized cells acquire specialized structural and/or functional features that characterize the distal convoluted tubule cells of the metanephros as it progresses from its formation to the mature state.
Identifier: GO:0072240
Synonyms: metanephric distal convoluted tubule cell differentiation
Parent terms: is a DCT cell differentiation; part of metanephric distal convoluted tubule development
